# WAY-311914

Organism: Homo sapiens
Source: Probes & Drugs

Targets (14):
- MAPK1 (mitogen-activated protein kinase 1): biochemical pActivity 4.9
- TDP1 (tyrosyl-DNA phosphodiesterase 1): biochemical pActivity 4.25
- POLB (DNA polymerase beta): biochemical pActivity 4.8
- ALDH1A1 (aldehyde dehydrogenase 1 family member A1): biochemical pActivity 5.4
- PTPN11 (protein tyrosine phosphatase non-receptor type 11): biochemical pActivity 6.0
- RECQL (RecQ like helicase): biochemical pActivity 4.75
- ALOX15 (arachidonate 15-lipoxygenase): biochemical pActivity 4.7
- ALOX12 (arachidonate 12-lipoxygenase, 12S type): biochemical pActivity 5.15
- FFP: biochemical pActivity 4.35
- TGR: biochemical pActivity 4.75
- PKM (pyruvate kinase M1/2): biochemical pActivity 4.5
- HPGD (15-hydroxyprostaglandin dehydrogenase): biochemical pActivity 4.65
- KMT2A (lysine methyltransferase 2A): biochemical pActivity 4.4
- MEN1 (menin 1): biochemical pActivity 4.4
